Phenotype: Metaphyseal dysplasia
Species: Homo sapiens
Database: Human Phenotype Ontology gene annotations
Description: The presence of dysplastic regions in metaphyseal regions.
Identifier: HP:0100255
Parent terms: is a Abnormal metaphysis morphology; is a Skeletal dysplasia
Child terms with annotated genes: Metaphyseal chondrodysplasia (14)

Genes with this phenotype in their diseases (26):
- ACP5 (acid phosphatase 5, tartrate resistant): Spondyloenchondrodysplasia with immune dysregulation (OMIM:607944, 24/25); Spondyloenchondrodysplasia (ORPHA:1855, very frequent)
- DYM (dymeclin): Dyggve-Melchior-Clausen disease (ORPHA:239, frequent)
- MMP13 (matrix metallopeptidase 13): metaphyseal chondrodysplasia, Spahr type (OMIM:250400, 3/3); Metaphyseal chondrodysplasia, Spahr type (ORPHA:2501, very frequent)
- EIF2AK3 (eukaryotic translation initiation factor 2 alpha kinase 3): Wolcott-Rallison syndrome (ORPHA:1667, frequent)
- LONP1 (lon peptidase 1, mitochondrial): CODAS syndrome (OMIM:600373, 4/4)
- TMEM165 (transmembrane protein 165): TMEM165-congenital disorder of glycosylation (OMIM:614727, 3/3)
- GJA1 (gap junction protein alpha 1): craniometaphyseal dysplasia, autosomal recessive (OMIM:218400)
- NKX3-2 (NK3 homeobox 2): spondylo-megaepiphyseal-metaphyseal dysplasia (OMIM:613330)
- LRRK1 (leucine rich repeat kinase 1): osteosclerotic metaphyseal dysplasia (OMIM:615198)
- EXTL3 (exostosin like glycosyltransferase 3): immunoskeletal dysplasia with neurodevelopmental abnormalities (OMIM:617425, 2/9)
- DNAJC21 (DnaJ heat shock protein family (Hsp40) member C21): bone marrow failure syndrome 3 (OMIM:617052, 2/4)
- SFRP4 (secreted frizzled related protein 4): Pyle disease (OMIM:265900)
- POLE (DNA polymerase epsilon, catalytic subunit): intrauterine growth retardation, metaphyseal dysplasia, adrenal hypoplasia congenita, genital anomalies, and immunodeficiency (OMIM:618336); IMAGe syndrome (ORPHA:85173, very frequent)
- LRRC8C (leucine rich repeat containing 8 VRAC subunit C): telangiectasia, impaired intellectual development, microcephaly, metaphyseal dysplasia, eye abnormalities, and short stature (OMIM:621056, 2/2)
- COL2A1 (collagen type II alpha 1 chain): spondylometaphyseal dysplasia Algerian type (OMIM:184253); Spondylometaphyseal dysplasia, Schmidt type (ORPHA:93316, very frequent)
- TMEM53 (transmembrane protein 53): craniotubular dysplasia, Ikegawa type (OMIM:619727, 4/5)
- LBR (lamin B receptor): regressive spondylometaphyseal dysplasia (OMIM:618019, 1/1)
- PIK3C2A (phosphatidylinositol-4-phosphate 3-kinase catalytic subunit type 2 alpha): Oculoskeletodental syndrome (ORPHA:557003, occasional)
- UFSP2 (UFM1 specific peptidase 2): spondyloepimetaphyseal dysplasia, di rocco type (OMIM:617974, 1/1)
- RUNX2 (RUNX family transcription factor 2): metaphyseal dysplasia-maxillary hypoplasia-brachydacty syndrome (OMIM:156510)
- CDKN1C (cyclin dependent kinase inhibitor 1C): IMAGe syndrome (OMIM:614732, 8/10); IMAGe syndrome (ORPHA:85173, very frequent)
- RMRP (RNA component of mitochondrial RNA processing endoribonuclease): Cartilage-hair hypoplasia (ORPHA:175, very frequent); cartilage-hair hypoplasia (OMIM:250250); Metaphyseal Dysplasia without Hypotrichosis (OMIM:250460, 2/2)
- IDH1 (isocitrate dehydrogenase (NADP(+)) 1): Metaphyseal chondromatosis with D-2-hydroxyglutaric aciduria (ORPHA:99646, occasional)
- POP1 (POP1 ribonuclease P/MRP subunit): anauxetic dysplasia 2 (OMIM:617396, 2/2)
- TGFB1 (transforming growth factor beta 1): Camurati-Engelmann disease (ORPHA:1328, frequent)
- CWC27 (CWC27 spliceosome associated cyclophilin): metaphyseal chondrodysplasia-retinitis pigmentosa syndrome (OMIM:250410)

Further genes annotated to more specific terms (10):
PTH1R, SBDS, COL10A1, HDAC6, ALG3, GPX4, FGFR3, SRP54, AIFM1, EFL1
